# Idiopathic thrombocytopenia

Organism: Homo sapiens
Source: Enrichr library DisGeNET
Set type: genes associated with a disease
Resource: https://www.disgenet.org

Genes (26):
- ADA (adenosine deaminase)
- MS4A1 (membrane spanning 4-domains A1)
- FASLG (Fas ligand)
- FCGR2B (Fc gamma receptor IIb)
- CTLA4 (cytotoxic T-lymphocyte associated protein 4)
- PNP (purine nucleoside phosphorylase)
- TNFSF12 (TNF superfamily member 12)
- FAS (Fas cell surface death receptor)
- ICOS (inducible T cell costimulator)
- CD19 (CD19 molecule)
- NFKB1 (nuclear factor kappa B subunit 1)
- CR2 (complement C3d receptor 2)
- KMT2D (lysine methyltransferase 2D)
- ACP5 (acid phosphatase 5, tartrate resistant)
- CD81 (CD81 molecule)
- STAT3 (signal transducer and activator of transcription 3)
- NRAS (NRAS proto-oncogene, GTPase)
- TNFRSF13C (TNF receptor superfamily member 13C)
- TNFRSF13B (TNF receptor superfamily member 13B)
- CASP10 (caspase 10)
- NFKB2 (nuclear factor kappa B subunit 2)
- GALC (galactosylceramidase)
- TPP2 (tripeptidyl peptidase 2)
- PRKCD (protein kinase C delta)
- KDM6A (lysine demethylase 6A)
- FCGR2A (Fc gamma receptor IIa)
